Organism: Homo sapiens
Source: Enrichr library GlyGen Glycosylated Proteins 2022
Set type: proteins carrying a glycan
Resource: https://www.glygen.org/

Genes (50):
CTSD, LTF, F5, POSTN, ALPI, PLXNB2, FLT1, LTBP1, HP, THBS2, CLIP1, GOLGA4, IGDCC4, IFNG, FGL2, THBS1, ANPEP, DCN, NAGLU, HSP90B1, CGA, TF, VWF, SSR2, CREG1,
APOD, CALR, LAMP2, PIGR, TMEM106B, RHO, C3, KLK3, CASR, SCEL, CD4, ECM1, COL6A1, PSAP, MXRA5, CALU, APOB, COL12A1, CGB3, PON1, IFNGR1, ST3GAL2, FN1, TFRC, ITGAM

Gene set: G23453IV
